Gene list: MP_ABNORMAL_CHEMOKINE_SECRETION
Species: Mus musculus
Database: MSigDB 2026.2.Mm, Mammalian Phenotype Ontology
Description: anomaly in the production or cellular release of any of the class of pro-inflammatory cytokines that attract and activate leukocytes
Exact source: MP:0008722

Members (65):
- Abcg1 (ATP binding cassette subfamily G member 1)
- Asah1 (N-acylsphingosine amidohydrolase 1)
- Card9 (caspase recruitment domain family, member 9)
- Cav1 (caveolin 1, caveolae protein)
- Ccl2 (C-C motif chemokine ligand 2)
- Ccr1 (C-C motif chemokine receptor 1)
- Ccr2 (C-C motif chemokine receptor 2)
- Ccr4 (C-C motif chemokine receptor 4)
- Cd274 (CD274 antigen)
- Cd300a (CD300A molecule)
- Cd44 (CD44 antigen)
- Clec12a (C-type lectin domain family 12, member a)
- Clec4b1 (C-type lectin domain family 4, member b1)
- Clec4d (C-type lectin domain family 4, member d)
- Clec4e (C-type lectin domain family 4, member e)
- Clec4n (C-type lectin domain family 4, member n)
- Clic4 (chloride intracellular channel 4)
- Dusp1 (dual specificity phosphatase 1)
- F3 (coagulation factor III, tissue factor)
- Fastk (Fas-activated serine/threonine kinase)
- Fcer1g (Fc receptor, IgE, high affinity I, gamma polypeptide)
- Gpr34 (G protein-coupled receptor 34)
- Grn (granulin)
- Hspb1 (heat shock protein family B (small) member 1)
- Ido2 (indoleamine 2,3-dioxygenase 2)
- Ifi44 (interferon-induced protein 44)
- Ikbkg (inhibitor of kappaB kinase gamma)
- Il17b (interleukin 17B)
- Il17rb (interleukin 17 receptor B)
- Il25 (interleukin 25)
- Irak4 (interleukin-1 receptor-associated kinase 4)
- Lep (leptin)
- Lepr (leptin receptor)
- Mcoln2 (mucolipin 2)
- Mir378b (microRNA 378b)
- Mmp28 (matrix metallopeptidase 28 (epilysin))
- Myd88 (myeloid differentiation primary response gene 88)
- Nod1 (nucleotide-binding oligomerization domain containing 1)
- Otud3 (OTU domain containing 3)
- Pglyrp1 (peptidoglycan recognition protein 1)
- Pglyrp2 (peptidoglycan recognition protein 2)
- Pglyrp3 (peptidoglycan recognition protein 3)
- Pglyrp4 (peptidoglycan recognition protein 4)
- Ptprc (protein tyrosine phosphatase receptor type C)
- Rag2 (recombination activating gene 2)
- Ramp1 (receptor (calcitonin) activity modifying protein 1)
- Retnla (resistin like alpha)
- Runx1 (runt related transcription factor 1)
- Sart1 (squamous cell carcinoma antigen recognized by T cells 1)
- Selplg (selectin, platelet (p-selectin) ligand)
- Serpinb1a (serine (or cysteine) peptidase inhibitor, clade B, member 1a)
- Sigirr (single immunoglobulin and toll-interleukin 1 receptor (TIR) domain)
- Slc37a4 (solute carrier family 37 (glucose-6-phosphate transporter), member 4)
- Smpdl3b (sphingomyelin phosphodiesterase, acid-like 3B)
- Snx8 (sorting nexin 8)
- Socs4 (suppressor of cytokine signaling 4)
- Tnf (tumor necrosis factor)
- Tnfaip3 (tumor necrosis factor, alpha-induced protein 3)
- Tnfrsf12a (tumor necrosis factor receptor superfamily, member 12a)
- Tnfrsf1a (tumor necrosis factor receptor superfamily, member 1a)
- Tril (TLR4 interactor with leucine-rich repeats)
- Trim8 (tripartite motif-containing 8)
- Trpv1 (transient receptor potential cation channel, subfamily V, member 1)
- Vdr (vitamin D (1,25-dihydroxyvitamin D3) receptor)
- Zc3h12a (zinc finger CCCH type containing 12A)
